Set: Echovirus E11 2C
Species: Homo sapiens
Database: Enrichr library Virus-Host PPI P-HIPSTer 2020
Set type: human proteins that interact, or are predicted to interact, with a virus or viral protein
Resource: http://phipster.org/

Genes (44):
- BCS1L (BCS1 ubiquinol-cytochrome c reductase complex chaperone)
- ATM (ATM serine/threonine kinase)
- PSMC2 (proteasome 26S subunit, ATPase 2)
- TK1 (thymidine kinase 1)
- PSMC6 (proteasome 26S subunit, ATPase 6)
- RAD23B (RAD23 nucleotide excision repair protein B)
- SFN (stratifin)
- YWHAQ (tyrosine 3-monooxygenase/tryptophan 5-monooxygenase activation protein theta)
- FN1 (fibronectin 1)
- CXADR (CXADR cell adhesion molecule)
- UBD (ubiquitin like modifier D)
- YWHAB (tyrosine 3-monooxygenase/tryptophan 5-monooxygenase activation protein beta)
- CD55 (CD55 molecule (Cromer blood group))
- AFG2A (AAA ATPase AFG2A)
- AFG2B (AAA ATPase AFG2B)
- YWHAG (tyrosine 3-monooxygenase/tryptophan 5-monooxygenase activation protein gamma)
- PSMC5 (proteasome 26S subunit, ATPase 5)
- VCP (valosin containing protein)
- YWHAZ (tyrosine 3-monooxygenase/tryptophan 5-monooxygenase activation protein zeta)
- PSMC3 (proteasome 26S subunit, ATPase 3)
- SPG7 (SPG7 matrix AAA peptidase subunit, paraplegin)
- STAT1 (signal transducer and activator of transcription 1)
- SRC (SRC proto-oncogene, non-receptor tyrosine kinase)
- ATAD1 (ATPase family AAA domain containing 1)
- YME1L1 (YME1 like 1 ATPase)
- KATNAL2 (katanin catalytic subunit A1 like 2)
- PSMC1 (proteasome 26S subunit, ATPase 1)
- PSMC4 (proteasome 26S subunit, ATPase 4)
- GRB2 (growth factor receptor bound protein 2)
- TERF1 (telomeric repeat binding factor 1)
- BRCA1 (BRCA1 DNA repair associated)
- YWHAH (tyrosine 3-monooxygenase/tryptophan 5-monooxygenase activation protein eta)
- YWHAE (tyrosine 3-monooxygenase/tryptophan 5-monooxygenase activation protein epsilon)
- ATAD3A (ATPase family AAA domain containing 3A)
- CLPB (ClpB family mitochondrial disaggregase)
- PAICS (phosphoribosylaminoimidazole carboxylase and phosphoribosylaminoimidazolesuccinocarboxamide synthase)
- MCM7 (minichromosome maintenance complex component 7)
- FIGNL1 (fidgetin like 1)
- KATNAL1 (katanin catalytic subunit A1 like 1)
- TERF2 (telomeric repeat binding factor 2)
- UBC (ubiquitin C)
- STAT3 (signal transducer and activator of transcription 3)
- TANC2 (tetratricopeptide repeat, ankyrin repeat and coiled-coil containing 2)
- TAP2 (transporter 2, ATP binding cassette subfamily B member)
